# abnormal circulating renin level

Organism: Mus musculus
Source: Mouse Genome Informatics, Mammalian Phenotype annotations of single-gene genotypes

aberrant blood level of the enzyme which is secreted by the kidney and cleaves a bond in angiotensionogen to generate angiotensin I

Genes whose perturbation gives this phenotype (1):
- Kcne1 (potassium voltage-gated channel, Isk-related subfamily, member 1): Kcne1<tm1Sfh>/Kcne1<tm1Sfh> PMID:11438691

Further genes annotated to more specific terms (26):
- Ace (angiotensin I converting enzyme)
- Adcy3 (adenylate cyclase 3)
- Agt (angiotensinogen)
- Agtr1a (angiotensin II receptor, type 1a)
- Clcn2 (chloride channel, voltage-sensitive 2)
- Clcnkb (chloride channel, voltage-sensitive Kb)
- Cyp11b1 (cytochrome P450, family 11, subfamily b, polypeptide 1)
- Cyp11b2 (cytochrome P450, family 11, subfamily b, polypeptide 2)
- Eln (elastin)
- Gja5 (gap junction protein, alpha 5)
- Myh11 (myosin, heavy polypeptide 11, smooth muscle)
- Ncf1 (neutrophil cytosolic factor 1)
- Nos3 (nitric oxide synthase 3, endothelial cell)
- Npr1 (natriuretic peptide receptor 1)
- Nr3c2 (nuclear receptor subfamily 3, group C, member 2)
- Ren1 (renin 1 structural)
- Slc12a1 (solute carrier family 12, member 1)
- Slc4a4 (solute carrier family 4 (anion exchanger), member 4)
- Slc4a5 (solute carrier family 4, sodium bicarbonate cotransporter, member 5)
- Sucnr1 (succinate receptor 1)
- Tgfb1 (transforming growth factor, beta 1)
- Vamp8 (vesicle-associated membrane protein 8)
- Vav2 (vav guanine nucleotide exchange factor 2)
- Vav3 (vav guanine nucleotide exchange factor 3)
- Vdr (vitamin D (1,25-dihydroxyvitamin D3) receptor)
- Wnk4 (WNK lysine deficient protein kinase 4)

Identifier: MP:0003349
Parent terms: is a abnormal circulating enzyme level
Child terms with annotated genes: increased circulating renin level (20); decreased circulating renin level (9)
